# Arhgdia

Organism: Mus musculus
Source: miEAA, miRTarBase mature

microRNAs (4):
- mmu-miR-324-3p
- mmu-miR-15a-5p
- mmu-miR-7b-5p
- mmu-miR-9-5p
